# ASCL1 (achaete-scute family bHLH transcription factor 1)

Organism: Homo sapiens
Source: ChEA3 tissue library, adipose
Content: genes co-expressed with the factor in samples of this tissue

Co-expressed genes (300):
PAX4, CACNA1B, AC136616.1, KNCN, FOXN1, AC079355.1, OPN1MW, SCRT2, SCRT1, ZAN, CAPN13, CHRNA4, SOHLH1, PSMB11, SPATA31A1, RASGEF1A, EPS8L3, GNG13, PAX2, LLNLR-304A6.2, APOC2, KCNH4, GOLGA6L2, EPHA8, AC114783.1,
OTX1, FAM90A27P, GOLGA8G, GGT3P, RP11-12A20.7, SPMAP2, RP11-794P6.2, ACTL6B, C10orf71, GARIN5B, MUC2, CGB7, EMX1, ODF4, POM121L6P, USP17L24, USP17L25, USP17L26, CHD5, KCNT1, RP3-407E4.3, RP11-342M3.2, ACTL9, INHBC, SLC22A8,
SACK1C, CREB3L3, GSX1, SPATA31A5, GPR179, KLK15, SLC6A11, FOXP3, FOXB1, NTRK1, SSX2, PLA2G2F, PRR36, RP11-814E24.1, KLK4, COL2A1, RP11-98J23.1, MTND5P31, GRM4, REXO1L6P, PNMA5, FOXI2, DDX11L16, KCNC1, SCGB2B2,
RSPO4, CPNE6, MUC6, FKBP4P7, KIR2DL5A, JPH4, ST8SIA2, ATP1A3, TREML2, OR5BD1P, CT476828.21, CT476828.5, MUC4, PROKR2, HTR3C, SLC26A9, GDPD2, ZDHHC22, HLA-V, SLC34A1, KRTAP10-10, CARMIL2, SLC23A1, TUBB4A, TULP1,
TTLL8, RP11-989E6.11, DNM1P31, SYT3, OTOG, NPBWR2, RP11-104H15.12, KCNJ9, PGLYRP2, KASH5, KRTAP10-8, NXF5, CCDC33, TP53TG3E, MUC12, AC026369.1, RTP5, HOXB1, RP11-536C10.11, BEGAIN, FAM131C, HCN4, MAB21L4, U82671.8, GFY,
IL13, CBX1P5, GRM2, AC069513.1, SLC47A2, USP17L14P, GRID2IP, RP11-823P9.3, MUC5B, CELF3, HTR6, TEX13B, RP11-1023L17.2, MC2R, RP11-297L17.6, CACNA1F, TMEM179, FGD5P1, IGFN1, SPATA31B1P, ATP2B3, U82695.5, BARHL1, CARMIL3, HOXB13,
PLK5, PPP2R2C, DNM1P34, DAO, ODAD1, TMPRSS13, ATP6V0CP1, SPATA31E3P, MFRP, IGLON5, ONECUT1, CACNG8, MTND6P8, USP17L11, FAM169BP, ABC13-47488600E17.1, SLC6A3, PNCK, OR10P1, TMEM235, KRTAP10-11, SLC6A7, FAM27D1, RP11-395L14.13, RP11-75A9.1,
ALG3P1, MUC3A, FBN3, TMPRSS6, LGI3, MUC17, GOLGA6L17P, SLC29A4P2, SALL1P1, SLC12A3, RP11-24M17.5, DPYSL5, LHFPL4, AC009299.4, KCNC3, GOLGA6D, AZIN2, LPO, RD3, ODAD3, RP3-393P12.1, CTC-281F24.5, RP1L1, AQP6, PALM3,
AVPR1B, SULT2B1, CTC-459F4.7, B3GNT6, NCAN, SIAH3, DKKL1, GOLGA6L1, LL0XNC01-16G2.1, RP11-404K5.2, VRTN, SDK2, MROH7, CNGA2, FEV, PRSS27, CFAP99, SOX10, KRT42P, GRIK4, GOLGA8DP, GNAT1, C3P1, GPR148, OLIG3,
MYT1, CYP11B1, KLK14, P2RY10BP, PRKCG, RP11-382D8.5, LRTM2, BSND, GOLGA6L3P, CYP2A13, RP11-483E23.2, KLK2, SOX14, CYP2F1, RP11-432M8.5, CPLX2, KRT16P1, ACTL11P, WNT7A, COX6B2, IGDCC3, ACTL8, ASIC4, SLC34A2, KIAA0319,
DNAJB8, DRC5, PRR30, MAPK4, PTCHD1, APOA2, SRRM4, ANKLE1, CROCC2, IRAK1BP1, RP11-93M12.1, VWA3B, RTBDN, TBC1D27P, POM121L3P, TMEM91, KEL, TTBK1, WASF4P, REXO1L1P, KRT127P, AC105339.1, KCNH3, MUC15, PLA2G4D,
GOLGA6L6, ACTL7B, C16orf96, UNC5A, SRRM1P3, NALF2, PRSS45P, SMTNL1, LMX1B, AC092933.4, FAM180B, IRGM, GAB4, ONECUT3, C19orf84, PLEKHB1, RP11-797H7.1, STRC, P2RX2, GFI1B, CALB1, TP53AIP1, AC008132.13, WNT9A, SLC6A10P
